Organism: Canis lupus familiaris
Source: Gene Ontology annotations
Aspect: biological process
Evidence codes: IEA electronic annotation

Genes annotated directly: involved in, IEA (9):
RIPPLY3, HOXA2, ISL1, NKX3-1, BMP7, SIX4, FOXI3, TBX2, GATA3

Further genes annotated to more specific terms (8):
- EDNRA (endothelin receptor type A)
- TGFB2 (transforming growth factor beta 2)
- BMPR1A (bone morphogenetic protein receptor type 1A)
- BMP4 (bone morphogenetic protein 4)
- LOC609612 (folate receptor alpha)
- EDN1 (endothelin 1)
- NOG (noggin)
- BMPR2 (bone morphogenetic protein receptor type 2)

GO term: pharyngeal system development
The process whose specific outcome is the progression of the pharyngeal system over time, from its formation to the mature structure. The pharyngeal system is a transient embryonic complex that is specific to vertebrates. It comprises the pharyngeal arches, bulges of tissues of mesoderm and neural crest derivation through which pass nerves and pharyngeal arch arteries. The arches are separated internally by pharyngeal pouches, evaginations of foregut endoderm, and externally by pharyngeal clefts, invaginations of surface ectoderm. The development of the system ends when the structure it contributes to are forming: the thymus, thyroid, parathyroids, maxilla, mandible, aortic arch, cardiac outflow tract, external and middle ear.
Identifier: GO:0060037
Parent terms: is a system development; is a animal gross anatomical part developmental process; part of chordate embryonic development
Child terms with annotated genes: pharyngeal arch artery morphogenesis (8)
